Organism: Xenopus laevis
Source: Gene Ontology annotations
Aspect: biological process
Evidence codes: IEA electronic annotation; ISA sequence alignment

Genes annotated directly (1):
- fgf9.S (fibroblast growth factor 9 S homeolog): acts upstream of or within, ISA PMID:16219985

Genes annotated directly: acts upstream of or within, IEA (4):
- sulf1.L (sulfatase 1 L homeolog)
- sulf1.S (sulfatase 1 S homeolog)
- sulf2.L (sulfatase 2 L homeolog)
- sulf2.S (sulfatase 2 S homeolog)

Further genes annotated to more specific terms (2):
lhx1.L, irx5.L

GO term: embryonic skeletal system development
The process, occurring during the embryonic phase, whose specific outcome is the progression of the skeleton over time, from its formation to the mature structure.
Identifier: GO:0048706
Synonyms: embryonic skeletal development
Parent terms: is a skeletal system development; part of chordate embryonic development
Child terms with annotated genes: embryonic skeletal system morphogenesis (2)
